Organism: Homo sapiens
Source: miEAA, miRPathDB GO Cellular component mature

microRNAs (3):
hsa-miR-18a-5p, hsa-miR-18b-5p, hsa-miR-4735-3p

microRNA set: AP-3 adaptor complex
